Relations of Homo sapiens UBA1 in MSigDB transcription factor motif sets, through Pathway Commons

UBA1 has its expression controlled by ARNT; DBP; E2F1; ELK1; ESRRA; GABPB1; HIF1A; JUN; MAX; MYC; MYCN; OR5I1; PAX4; POU3F2; SF1; SP1; TFCP2; YY1; ZEB1.